Organism: Danio rerio
Source: FishEnrichr library Anatomy GeneRIF
Set type: genes linked to the term through PubMed papers that mention both

Genes (20):
- cyp19a1a (cytochrome P450 family 19 subfamily A member 1a)
- s100b (S100 calcium binding protein, beta (neural))
- meox1 (mesenchyme homeobox 1)
- 799086
- satb2 (SATB homeobox 2)
- 192346
- cdh2 (cadherin 2, type 1, N-cadherin (neuronal))
- ptprfa (protein tyrosine phosphatase receptor type Fa)
- nrp1a (neuropilin 1a)
- gata4 (GATA binding protein 4)
- cyp19a1b (cytochrome P450 family 19 subfamily A member 1b)
- spred2b (sprouty related EVH1 domain containing 2b)
- chuk (component of inhibitor of nuclear factor kappa B kinase complex)
- ntn1a (netrin 1a)
- anos1a (anosmin 1a)
- galr2b (galanin receptor 2b)
- pvalb7 (parvalbumin 7)
- anos1b (anosmin 1b)
- nrp2b (neuropilin 2b)
- ntn1b (netrin 1b)

Gene set: olfactory bulb
